microRNA set: CUCCUGC
Species: Homo sapiens
Database: miEAA, miRBase Seed family mature

microRNAs (1):
hsa-miR-1976
